Organism: Homo sapiens
Source: Enrichr library HuBMAP ASCT plus B augmented w RNAseq Coexpression
Set type: marker genes of a cell type
Resource: https://hubmapconsortium.github.io/ccf-asct-reporter/

Genes (98):
- GNLY (granulysin)
- TRAV8-2 (T cell receptor alpha variable 8-2)
- SELL (selectin L)
- TRBV5-1 (T cell receptor beta variable 5-1)
- P2RY10 (P2Y receptor family member 10)
- GZMB (granzyme B)
- GPR171 (G protein-coupled receptor 171)
- TRBV9 (T cell receptor beta variable 9)
- CD28 (CD28 molecule)
- CD3D (CD3 delta subunit of T-cell receptor complex)
- TRBV29-1 (T cell receptor beta variable 29-1)
- CD96 (CD96 molecule)
- TRBV19 (T cell receptor beta variable 19)
- TRAT1 (T cell receptor associated transmembrane adaptor 1)
- KLRB1 (killer cell lectin like receptor B1)
- TRBV27 (T cell receptor beta variable 27)
- CD6 (CD6 molecule)
- CST7 (cystatin F)
- TRBV3-1 (T cell receptor beta variable 3-1)
- TRAV8-4 (T cell receptor alpha variable 8-4)
- GPR174 (G protein-coupled receptor 174)
- CD3G (CD3 gamma subunit of T-cell receptor complex)
- TRAV8-3 (T cell receptor alpha variable 8-3)
- TRBV4-1 (T cell receptor beta variable 4-1)
- TRBV6-5 (T cell receptor beta variable 6-5)
- LCK (LCK proto-oncogene, Src family tyrosine kinase)
- TRAV19 (T cell receptor alpha variable 19)
- JAML (junction adhesion molecule like)
- NCR3 (natural cytotoxicity triggering receptor 3)
- CD7 (CD7 molecule)
- CD5 (CD5 molecule)
- IL2RB (interleukin 2 receptor subunit beta)
- PRF1 (perforin 1)
- TRBV6-6 (T cell receptor beta variable 6-6)
- TRAV8-6 (T cell receptor alpha variable 8-6)
- LTB (lymphotoxin beta)
- TRAV13-2 (T cell receptor alpha variable 13-2)
- RASAL3 (RAS protein activator like 3)
- PTPRCAP (protein tyrosine phosphatase receptor type C associated protein)
- CD247 (CD247 molecule)
- TRBV5-6 (T cell receptor beta variable 5-6)
- TRBV7-2 (T cell receptor beta variable 7-2)
- ICOS (inducible T cell costimulator)
- ITGAL (integrin subunit alpha L)
- SIT1 (signaling threshold regulating transmembrane adaptor 1)
- TRAV2 (T cell receptor alpha variable 2)
- SIRPG (signal regulatory protein gamma)
- CD8B (CD8 subunit beta)
- TRAV12-1 (T cell receptor alpha variable 12-1)
- TRBV7-9 (T cell receptor beta variable 7-9)
- TBX21 (T-box transcription factor 21)
- GZMM (granzyme M)
- CD3E (CD3 epsilon subunit of T-cell receptor complex)
- TIGIT (T cell immunoreceptor with Ig and ITIM domains)
- ITK (IL2 inducible T cell kinase)
- TRGV10 (T cell receptor gamma variable 10 (non-functional))
- TRBV18 (T cell receptor beta variable 18)
- TRAV14DV4 (T cell receptor alpha variable 14/delta variable 4)
- TRAV4 (T cell receptor alpha variable 4)
- DOK2 (docking protein 2)
- TRAV13-1 (T cell receptor alpha variable 13-1)
- GZMH (granzyme H)
- GZMK (granzyme K)
- TRBV6-1 (T cell receptor beta variable 6-1)
- TRBV20-1 (T cell receptor beta variable 20-1)
- TRBV10-3 (T cell receptor beta variable 10-3)
- S1PR4 (sphingosine-1-phosphate receptor 4)
- ZAP70 (zeta chain of T cell receptor associated protein kinase 70)
- TRAV17 (T cell receptor alpha variable 17)
- IL2RG (interleukin 2 receptor subunit gamma)
- THEMIS (thymocyte selection associated)
- GZMA (granzyme A)
- TBC1D10C (TBC1 domain family member 10C)
- TRBV5-4 (T cell receptor beta variable 5-4)
- CD40LG (CD40 ligand)
- TRBC2 (T cell receptor beta constant 2)
- TRBV7-8 (T cell receptor beta variable 7-8)
- CTSW (cathepsin W)
- TRAV29DV5 (T cell receptor alpha variable 29/delta variable 5)
- PSTPIP1 (proline-serine-threonine phosphatase interacting protein 1)
- TRAC (T cell receptor alpha constant)
- CD2 (CD2 molecule)
- TRBV2 (T cell receptor beta variable 2)
- NKG7 (natural killer cell granule protein 7)
- TRAV12-3 (T cell receptor alpha variable 12-3)
- TRBV6-2 (T cell receptor beta variable 6-2)
- GIMAP7 (GTPase, IMAP family member 7)
- TRBC1 (T cell receptor beta constant 1)
- TRAV9-2 (T cell receptor alpha variable 9-2)
- TNFSF8 (TNF superfamily member 8)
- TRAV12-2 (T cell receptor alpha variable 12-2)
- TRAV3 (T cell receptor alpha variable 3)
- TRAV26-1 (T cell receptor alpha variable 26-1)
- UBASH3A (ubiquitin associated and SH3 domain containing A)
- SH2D1A (SH2 domain containing 1A)
- CTLA4 (cytotoxic T-lymphocyte associated protein 4)
- CXCR3 (C-X-C motif chemokine receptor 3)
- TRAV21 (T cell receptor alpha variable 21)

Set: Surface Intraepithelial Cd4-Cd8- Lymphocyte Alpha/Beta (id:574)
